abdominal ventral acute muscle 2 founder cell
Drosophila melanogaster, FlyBase phenotype annotations (phenotypic class, or the anatomical structure affected)

Muscle founder cell that generates an abdominal ventral acute muscle 2 fiber (Cox and Baylies, 2005).

Identifier: FBbt:01000596
Parent terms: is a muscle founder cell; part of embryonic abdominal segment

Genes whose perturbation gives this phenotype (3):
- Apc2 (Adenomatous polyposis coli 2): Apc2<d40> (increased number) PMID:15647321; Apc2<ΔS> (increased number) PMID:15647321
- hh (hedgehog): hh<21> PMID:15647321
- wg (wingless): wg<21.2> PMID:15647321; wg<l-12> (heat sensitive) PMID:15647321; wg<PE6> PMID:15647321; 4 more
